Gene list: Pseudohermaphrodite (Non-Specific)
Species: Homo sapiens
Database: Harmonizome dataset DisGeNET Gene-Disease Associations
Link: https://www.disgenet.org/browser/0/1/0/C0555232
Set type: disease
Association: gene-disease associations curated from genetic association studies
Measurement: genetic association by data aggregation from genome-wide association and other genetic association studies

Genes (8):
AR, CHST3, DHRS11, DOCK11, HSD17B13, HSD17B3, HSD17B7, SRD5A2
